SPOP (Homo sapiens): relations recorded in MSigDB transcription factor motif sets

SPOP has its expression controlled by CEBPA; GATA1; GATA2; GATA6; GCM1; GTF3A; HAND1; HIF1A; LEF1; MAX; MYC; MYOD1; NF1; NR1H3; NRF1; PAX4; REPIN1; SMAD1; TCF3; TFAP4.